# aminoacyl-tRNA ligase activity

Organism: Candidozyma auris
Source: Gene Ontology annotations
Aspect: molecular function
Evidence codes: IEA electronic annotation

Catalysis of the formation of aminoacyl-tRNA from ATP, amino acid, and tRNA with the release of diphosphate and AMP.

Genes annotated directly: enables, IEA (62):
- B9J08_000200
- B9J08_000356
- B9J08_000522
- B9J08_000975
- B9J08_001049
- B9J08_001095
- B9J08_001122
- B9J08_001156
- B9J08_001413
- B9J08_001624
- B9J08_001765
- B9J08_001797
- B9J08_001878
- B9J08_001999
- B9J08_002113
- B9J08_002115
- B9J08_002116
- B9J08_002651
- B9J08_002778
- B9J08_002826
- B9J08_003256
- B9J08_003290
- B9J08_003330
- B9J08_003501
- B9J08_003708
- B9J08_003918
- B9J08_003934
- B9J08_004145
- B9J08_004297
- B9J08_004400
- B9J08_004730
- B9J08_004993
- B9J08_005057
- CJI97_000203
- CJI97_000356
- CJI97_000524
- CJI97_000994
- CJI97_001191
- CJI97_001450
- CJI97_001511
- CJI97_001686
- CJI97_002190
- CJI97_002304
- CJI97_002306
- CJI97_002307
- CJI97_002426
- CJI97_002458
- CJI97_002539
- CJI97_002704
- CJI97_002833
- CJI97_002881
- CJI97_003331
- CJI97_003365
- CJI97_003405
- CJI97_003575
- CJI97_003782
- CJI97_004103
- CJI97_004359
- CJI97_004463
- CJI97_004721
- CJI97_005076
- CJI97_005141

Further genes annotated to more specific terms (7):
CJI97_000789, B9J08_000788, CJI97_001484, CJI97_001430, CJI97_004208, CJI97_001069, CJI97_004088

Identifier: GO:0004812
Synonyms: aminoacyl-tRNA synthetase activity
Parent terms: is a ligase activity, forming carbon-oxygen bonds; is a catalytic activity, acting on a tRNA
Child terms with annotated genes: alanine-tRNA ligase activity (3); arginine-tRNA ligase activity (1); aspartate-tRNA ligase activity (1); asparagine-tRNA ligase activity (2); cysteine-tRNA ligase activity (1); glutamate-tRNA ligase activity (3); glutamine-tRNA ligase activity (1); glycine-tRNA ligase activity (1); histidine-tRNA ligase activity (2); isoleucine-tRNA ligase activity (3); leucine-tRNA ligase activity (2); lysine-tRNA ligase activity (2); methionine-tRNA ligase activity (2); phenylalanine-tRNA ligase activity (3); proline-tRNA ligase activity (3); serine-tRNA ligase activity (2); threonine-tRNA ligase activity (2); tryptophan-tRNA ligase activity (2); tyrosine-tRNA ligase activity (2); valine-tRNA ligase activity (1)
